Organism: Saccharomyces cerevisiae
Source: YeastCyc, ConsensusPathDB

Genes (5):
- ERG11 (sterol 14-demethylase)
- ERG27 (3-keto-steroid reductase)
- ERG24 (delta(14)-sterol reductase)
- ERG25 (methylsterol monooxygenase)
- ERG26 (sterol-4-alpha-carboxylate 3-dehydrogenase (decarboxylating))

Pathway: zymosterol biosynthesis
